# AC005224.2

Organism: Homo sapiens
Source: miEAA, NPInter mature

microRNAs (8):
hsa-miR-136-3p, hsa-miR-181b-3p, hsa-miR-323a-3p, hsa-miR-670-5p, hsa-miR-223-3p, hsa-miR-106a-3p, hsa-miR-433-3p, hsa-miR-219a-5p
